Gene list: LINC01825
Species: Homo sapiens
Database: Enrichr library lncHUB lncRNA Co-Expression
Set type: genes whose expression correlates most with the named gene across public RNA-seq samples
Resource: https://amp.pharm.mssm.edu/lnchub/

Genes (100):
AHDC1 AMHR2 ARMCX2 ASH2L ATF1 CBFA2T3 CBLN3 CCDC69 CCND3 CD1E CLRN1 CTNNAL1 CTSA CXCR4 CYB5B CYP11A1 CYP11B1 DAND5 DBP DCK DNTT EDA FAM43B FBXO21 FCHO1
FDX1 FDXR FGFRL1 GRAMD1B GRAMD2A GSTA3 HDAC7 HELQ IKZF4 IMPG2 ING2 ISCA2 ISCU KCNA4 KCNK15 KLHDC8B KLHL14 KLRF1 LAIR2 LONP1 LRCH4 MAMSTR MAP3K15 MAPKAPK3 MAT2B
MBOAT7 MED25 MEIS1 MGARP NDUFC1 NPTX2 NR5A1 PCIF1 POC5 PRKACA PRKCQ PSG1 PSG11 PSG2 PSG5 PSG7 PTPN7 RAG2 RHOF RNASEH2B SATB1 SEPTIN6 SERPINA5 SH2D1A SIMC1
SLC39A10 SLC41A3 SLC8B1 SLC9C2 SMIM10L2A SMIM10L2B SPMIP5 STAR TAFA4 TCF7 TFDP2 TMEM221 TOMM34 TRAT1 TRIM58 TTC24 UBE2B WT1 ZBTB46 ZMYM3 ZNF275 ZNF430 ZNF503 ZNF665 ZNF75D
